Beta-ketothiolase deficiency
Homo sapiens, Orphanet rare diseases and associated genes

A rare, genetic organic aciduria affecting ketone body metabolism and the catabolism of isoleucine and characterized by intermittent ketoacidotic episodes associated with vomiting, dyspnea, tachypnoea, hypotonia, lethargy and coma, with an onset during infancy and usually ceasing by adolescence.

Identifier: ORPHA:134
Parent terms: is a Classic organic aciduria; is a Disorder of ketolysis; is a Rare syndromic intellectual disability without multiple congenital anomalies/dysmorphic syndrome

Associated genes (1):
- ACAT1 (acetyl-CoA acetyltransferase 1): disease-causing germline mutation(s), PMID:23430882
